Organism: Rattus norvegicus
Source: Gene Ontology annotations
Aspect: molecular function
Evidence codes: IBA biological aspect of ancestor; IEA electronic annotation; ISO sequence orthology

Genes annotated directly (2):
- Gatb (glutamyl-tRNA amidotransferase subunit B): contributes to, IBA; IEA; ISO | enables, IEA
- Qrsl1 (glutaminyl-tRNA amidotransferase subunit QRSL1): contributes to, IBA; IEA; ISO | enables, IEA

GO term: glutaminyl-tRNA synthase (glutamine-hydrolyzing) activity
Catalysis of the reaction: L-glutamine + glutamyl-tRNA(Gln) + ATP = L-glutamate + glutaminyl-tRNA(Gln) + phosphate + ADP.
Identifier: GO:0050567
Parent terms: is a carbon-nitrogen ligase activity, with glutamine as amido-N-donor; is a catalytic activity, acting on a tRNA
